Organism: Homo sapiens
Source: Harmonizome dataset Sanger Dependency Map Cancer Cell Line Proteomics
Set type: cell line
Association: gene-cell line associations by differential expression of genes across cell lines
Measurement: protein expression by mass spectrometry

Higher abundance (100):
- ABCF1 (ATP binding cassette subfamily F member 1)
- ACADM (acyl-CoA dehydrogenase medium chain)
- ACTR2 (actin related protein 2)
- ACTR3 (actin related protein 3)
- AIMP2 (aminoacyl tRNA synthetase complex interacting multifunctional protein 2)
- ARHGAP25 (Rho GTPase activating protein 25)
- ARHGEF1 (Rho guanine nucleotide exchange factor 1)
- ARPC2 (actin related protein 2/3 complex subunit 2)
- ARPC3 (actin related protein 2/3 complex subunit 3)
- BPNT1 (3'(2'), 5'-bisphosphate nucleotidase 1)
- CAB39L (calcium binding protein 39 like)
- CAD (carbamoyl-phosphate synthetase 2, aspartate transcarbamylase, and dihydroorotase)
- CDK5R2 (cyclin dependent kinase 5 regulatory subunit 2)
- CHMP4A (charged multivesicular body protein 4A)
- CHMP4B (charged multivesicular body protein 4B)
- COPD2
- CORO1A (coronin 1A)
- CSK (C-terminal Src kinase)
- CUL3 (cullin 3)
- CUX1 (cut like homeobox 1)
- DAXX (death domain associated protein)
- DEK (DEK proto-oncogene)
- DNAJC2 (DnaJ heat shock protein family (Hsp40) member C2)
- DNAJC8 (DnaJ heat shock protein family (Hsp40) member C8)
- DNMT1 (DNA methyltransferase 1)
- DUT (deoxyuridine triphosphatase)
- EEF1A2 (eukaryotic translation elongation factor 1 alpha 2)
- EHD1 (EH domain containing 1)
- EIF2B3 (eukaryotic translation initiation factor 2B subunit gamma)
- ELF1 (E74 like ETS transcription factor 1)
- EPS15L1 (epidermal growth factor receptor pathway substrate 15 like 1)
- F5 (coagulation factor V)
- FDPS (farnesyl diphosphate synthase)
- FKBP5 (FKBP prolyl isomerase 5)
- GINS2 (GINS complex subunit 2)
- GINS4 (GINS complex subunit 4)
- GNL1 (G protein nucleolar 1)
- GRHPR (glyoxylate and hydroxypyruvate reductase)
- H2AC3P (H2A clustered histone 3, pseudogene)
- HDAC1 (histone deacetylase 1)
- HMGN1 (high mobility group nucleosome binding domain 1)
- HSP90AB4P (heat shock protein 90 alpha family class B member 4, pseudogene)
- HSPA14 (heat shock protein family A (Hsp70) member 14)
- KCNH1 (potassium voltage-gated channel subfamily H member 1)
- KCP (kielin cysteine rich BMP regulator)
- KCTD1 (potassium channel tetramerization domain containing 1)
- KCTD20 (potassium channel tetramerization domain containing 20)
- KIF11 (kinesin family member 11)
- KIFC1 (kinesin family member C1)
- LAMA1 (laminin subunit alpha 1)
- LIG1 (DNA ligase 1)
- LPXN (leupaxin)
- LSM2 (LSM2 homolog, U6 small nuclear RNA and mRNA degradation associated)
- LSM4 (LSM4 homolog, U6 small nuclear RNA and mRNA degradation associated)
- LSM6 (LSM6 homolog, U6 small nuclear RNA and mRNA degradation associated)
- LSM8 (LSM8 homolog, U6 small nuclear RNA associated)
- LYN (LYN proto-oncogene, Src family tyrosine kinase)
- LYPLA1 (lysophospholipase 1)
- MBD2 (methyl-CpG binding domain protein 2)
- MDH1 (malate dehydrogenase 1)
- MS4A1 (membrane spanning 4-domains A1)
- MYO1E (myosin IE)
- NAGK (N-acetylglucosamine kinase)
- NCAPD2 (non-SMC condensin I complex subunit D2)
- NCAPG (non-SMC condensin I complex subunit G)
- NCAPH (non-SMC condensin I complex subunit H)
- NECTIN3 (nectin cell adhesion molecule 3)
- NIBAN2 (niban apoptosis regulator 2)
- NTF3 (neurotrophin 3)
- NUP153 (nucleoporin 153)
- OSTF1 (osteoclast stimulating factor 1)
- PDCD4 (programmed cell death 4)
- PLEKHF1 (pleckstrin homology and FYVE domain containing 1)
- PLEKHF2 (pleckstrin homology and FYVE domain containing 2)
- PNISR (PNN interacting serine and arginine rich protein)
- PRKAR1B (protein kinase cAMP-dependent type I regulatory subunit beta)
- PRPSAP2 (phosphoribosyl pyrophosphate synthetase associated protein 2)
- REL (REL proto-oncogene, NF-kB subunit)
- RFC1 (replication factor C subunit 1)
- RFTN1 (raftlin, lipid raft linker 1)
- RPIA (ribose 5-phosphate isomerase A)
- RRM1 (ribonucleotide reductase catalytic subunit M1)
- SCAF4 (SR-related CTD associated factor 4)
- SERPINB9 (serpin family B member 9)
- SMC4 (structural maintenance of chromosomes 4)
- SOD1 (superoxide dismutase 1)
- SORL1 (sortilin related receptor 1)
- STK4 (serine/threonine kinase 4)
- STRBP (spermatid perinuclear RNA binding protein)
- SWAP70 (switching B cell complex subunit SWAP70)
- TBL1XR1 (TBL1X/Y related 1)
- TCEA1 (transcription elongation factor A1)
- THBS1 (thrombospondin 1)
- TPD52 (tumor protein D52)
- UBAP2 (ubiquitin associated protein 2)
- UBE2J1 (ubiquitin conjugating enzyme E2 J1)
- UBR5 (ubiquitin protein ligase E3 component n-recognin 5)
- USP7 (ubiquitin specific peptidase 7)
- WASF2 (WASP family member 2)
- ZNF318 (zinc finger protein 318)

Lower abundance (100):
PFKFB2, ING1, HEBP1, PIK3R2, BLVRA, DNPEP, CTSB, LONP2, OGDHL, LMNA, ACP2, ETHE1, NENF, FLNA, HSP90B1, BTN2A1, GPX1, AFG2B, MPDU1, HSDL2, LOC105371061, SLC30A1, DYNC1LI2, NT5DC2, SUPT20HL1,
TIMM17A, FOXRED1, PIR, CLIP1, HLA-H, EEF2K, NR2C2, TAP2, CEBPB, MAOA, VAMP3, HRAS, GOLIM4, PACSIN3, GLIPR2, M6PR, FGG, GSTO1, GOLGA4, HEXB, PDXK, KIF14, KIF21A, GIPC1, HSPB1,
CREG1, PAK1, CYC1, NCSTN, GNG7, PPM1E, ERLIN1, DDX31, SGPL1, GLTP, SERPINH1, RBMXL1, CDK2AP1, THEMIS2, YAP1, STK38L, TRPV2, PPP1R3E, ATP1A1, ERLIN2, SMPD4, PGRMC2, DSTN, CTTN, MRPL15,
TOR1AIP1, GALNT2, GNA13, MRPL1, APMAP, RAP1GAP, MSI1, IGF2R, ACSL1, NAPRT, PRR36, KATNB1, KIF23, MESTP1, TOR1B, B4GALT5, COQ9, SLC2A5, TXNDC15, ASAH1, OAS3, ZYX, COA1, MRPL40, PHF10

Set: SU-DHL-6
cell line derived from B-Cell Non-Hodgkin's Lymphoma Metastasis (Cell Model Passports, SIDM00407)
Link: https://cellmodelpassports.sanger.ac.uk/passports/SIDM00407
